GO term: inflammatory response
Species: Bos taurus
Database: Gene Ontology annotations
Description: The immediate defensive reaction (by vertebrate tissue) to infection or injury caused by chemical or physical agents. The process is characterized by local vasodilation, extravasation of plasma into intercellular spaces and accumulation of white blood cells and macrophages.
Identifier: GO:0006954
Parent terms: is a defense response
Child terms with annotated genes: leukocyte activation involved in inflammatory response (6); inflammatory response to antigenic stimulus (9); leukocyte migration involved in inflammatory response (5); acute inflammatory response (29); production of molecular mediator involved in inflammatory response (7); chronic inflammatory response (6); pyroptotic inflammatory response (12); inflammatory response to wounding (6); inflammasome-mediated signaling pathway (3); neuroinflammatory response (12)
Aspect: biological process
Evidence codes: IBA biological aspect of ancestor; IEA electronic annotation; IMP mutant phenotype; ISS sequence or structural similarity

Genes annotated directly (6):
- TAC1 (tachykinin precursor 1): involved in, ISS; IBA
- PRL (prolactin): involved in, IMP PMID:21843629
- CCL3 (chemokine (C-C motif) ligand 3): involved in, ISS; IBA
- TNFRSF1A (TNF receptor superfamily member 1A): involved in, IEA; ISS; IBA
- IL6 (interleukin 6): involved in, IBA; IEA
- CCRL2 (C-C motif chemokine receptor like 2): involved in, ISS; IBA

Genes annotated directly: involved in, IEA; IBA (16):
ACKR1, AGTR2, CCR3, CCR5, F1MPZ4, IL18, IL1A, IL1B, IL1RN, IL36G, IL36RN, IL37, LOC529196, NLRP1, PYCARD, TLR4

Genes annotated directly: involved in, IEA (62):
A0AAA9SGW7, A0AAA9TEJ0, A0AAA9TJD5, ACER3, AOC3, BDKRB2, BLOC1S6, BMP6, BMPR1B, C3, C4A, C4B, C5, CASP1, CCR1, CCR2, CCR4, CCR7, CHADL, CSF1, CUL3, CXCR3, CXCR6, CYBA, ELF3,
HRH4, HYAL3, IL17A, IL17B, IL17D, IL17F, IL33R, IL36A, IL36B, IL38, LOC100138645, LOC524768, LOXL3, LYN, MAP3K20, MFHAS1, MTOR, O46406, ODAM, PXK, RARRES2, RELA, SAO, SCN11A, SMAD1,
TAB2, THBS1, TLR2, TLR5, TLR6, TNFRSF1B, TNFRSF4, TRAF3IP2, TRIM14, VNN1, WNK4, WNT5A

Genes annotated directly: involved in, IBA (35):
- AFAP1L2 (actin filament associated protein 1 like 2)
- AGR2 (anterior gradient 2, protein disulphide isomerase family member)
- AGTR1 (angiotensin II receptor type 1)
- CCL11 (chemokine (C-C motif) ligand 11)
- CCL2 (chemokine (C-C motif) ligand 2)
- CCL21 (C-C motif chemokine ligand 21)
- CCL26 (C-C motif chemokine ligand 26)
- CCL27 (C-C motif chemokine ligand 27)
- CCL4 (C-C motif chemokine ligand 4)
- CCL5 (C-C motif chemokine ligand 5)
- CCL8 (chemokine (C-C motif) ligand 8)
- CD44 (CD44 molecule)
- CELA1 (chymotrypsin like elastase 1)
- CXCL10 (C-X-C motif chemokine ligand 10)
- CXCL5 (chemokine (C-X-C motif) ligand 5)
- CXCL8 (C-X-C motif chemokine ligand 8)
- CXCL9 (C-X-C motif chemokine ligand 9)
- GPR141 (G protein-coupled receptor 141)
- IL13 (interleukin 13)
- LAT (linker for activation of T cells)
- LOC100297044 (C-C motif chemokine 14)
- LOC504773 (regakine 1)
- LOC508666 (C-C motif chemokine 23)
- LOC616364 (C-C motif chemokine 3)
- LRRD1 (leucine rich repeats and death domain containing 1)
- MAPKAPK2 (MAPK activated protein kinase 2)
- NOS2 (nitric oxide synthase 2)
- P80343
- PF4 (platelet factor 4)
- PPBP (pro-platelet basic protein)
- PTGER3 (prostaglandin E receptor 3)
- SPINK7 (serine peptidase inhibitor Kazal type 7)
- TBXA2R (thromboxane A2 receptor)
- TNFSF4 (TNF superfamily member 4)
- XCL2 (chemokine (C motif) ligand 2)

Genes annotated directly: involved in, IEA; ISS (4):
HYAL1, CD40LG, ANXA1, CHI3L1

Genes annotated directly: involved in, ISS (14):
CYBB GATA3 KIT TGFB1 FUT7 NLRC4 DSG1 F2R DPEP1 NRROS AIF1 STAT3 NLRP3 PLP1

Further genes annotated to more specific terms (63):
- SOD3 (superoxide dismutase 3)
- APIP (APAF1 interacting protein)
- ITIH1 (inter-alpha-trypsin inhibitor heavy chain 1)
- FCGR3A (Fc fragment of IgG, low affinity IIIa, receptor (CD16a))
- HIF1A (hypoxia inducible factor 1 subunit alpha)
- CASP3 (caspase 3)
- FCGR1A (Fc gamma receptor Ia)
- AGER (advanced glycosylation end-product specific receptor)
- JAK2 (Janus kinase 2)
- SAA3 (serum amyloid A 3)
- CD6 (CD6 molecule)
- ITIH4 (inter-alpha-trypsin inhibitor heavy chain 4)
- GSDMD (gasdermin D)
- HMGB2 (high mobility group box 2)
- CNTF (ciliary neurotrophic factor)
- NAIP (NLR family apoptosis inhibitory protein)
- FCER1G (Fc epsilon receptor Ig)
- TYROBP (transmembrane immune signaling adaptor TYROBP)
- CASP4 (caspase 4, apoptosis-related cysteine peptidase)
- PNMA1 (PNMA family member 1)
- NR3C1 (nuclear receptor subfamily 3 group C member 1)
- FCGR2B (Fc gamma receptor IIb)
- TNF (tumor necrosis factor)
- S100A8 (S100 calcium binding protein A8)
- F12 (coagulation factor XII)
- CHIA (chitinase acidic)
- LBP (lipopolysaccharide binding protein)
- NFKBIZ (NFKB inhibitor zeta)
- FCGR2A (Fc fragment of IgG receptor IIa)
- F3 (coagulation factor III, tissue factor)
- IFNG (interferon gamma)
- ITIH2 (inter-alpha-trypsin inhibitor heavy chain 2)
- ORM1 (orosomucoid 1)
- GZMO (granyme O)
- ITIH3 (inter-alpha-trypsin inhibitor heavy chain 3)
- IL4R (interleukin 4 receptor)
- GRN (granulin precursor)
- CTNNBIP1 (catenin beta interacting protein 1)
- LOC514978 (lipopolysaccharide-binding protein)
- APCS (amyloid P component, serum)
- SYK (spleen associated tyrosine kinase)
- GSTCD (glutathione S-transferase C-terminal domain containing)
- SAA2 (serum amyloid A2)
- VPS54 (VPS54 subunit of GARP complex)
- ADAM17 (ADAM metallopeptidase domain 17)
- ADCY1 (adenylate cyclase 1)
- S100B (S100 calcium binding protein B)
- PTN (pleiotrophin)
- SIGIRR (single Ig and TIR domain containing)
- ITIH5 (inter-alpha-trypsin inhibitor heavy chain 5)
- GSDME (gasdermin E)
- NPFF (neuropeptide FF-amide peptide precursor)
- AHSG (alpha 2-HS glycoprotein)
- GSDMA (gasdermin A)
- MPTX1 (mucosal pentraxin 1)
- S100A9 (S100 calcium binding protein A9)
- HMOX1 (heme oxygenase 1)
- CASP6 (caspase 6)
- TLR3 (toll like receptor 3)
- ALOX5 (arachidonate 5-lipoxygenase)
- LOC104968478 (serum amyloid A protein)
- CD83 (CD83 molecule)
- CX3CR1 (C-X3-C motif chemokine receptor 1)
